Organism: Dictyostelium discoideum
Source: Gene Ontology annotations
Aspect: molecular function
Evidence codes: IEA electronic annotation; ISS sequence or structural similarity

Genes annotated directly (1):
- trmt11 (tRNA guanosine-2'-O-methyltransferase 11): enables, IEA; ISS

GO term: tRNA (guanine(10)-N2)-methyltransferase activity
Catalysis of the reaction: guanosine(10) in tRNA + S-adenosyl-L-methionine = H+ + N(2)-methylguanosine(10) in tRNA + S-adenosyl-L-homocysteine.
Identifier: GO:0160102
Synonyms: tRNA (guanine(10)-N(2))-methyltransferase activity; tRNA (guanosine(10)-N(2))-methyltransferase activity
Parent terms: is a N-methyltransferase activity; is a tRNA (guanine) methyltransferase activity
